microRNA set: activation of protein kinase B activity (GO:0032148)
Species: Homo sapiens
Database: miEAA, GO Annotations mature

microRNAs (2):
hsa-miR-143-3p hsa-miR-21-5p
